catecholaminergic polymorphic ventricular tachycardia
Caenorhabditis elegans, Alliance of Genome Resources disease annotations

A heart conduction disease characterized by adrenergically induced ventricular tachycardia manifesting as syncope and sudden death during exercise, stress or catecholamine infusion without the presence of structural cardiac abnormalities.

Identifier: DOID:0060674
Synonyms: bidirectional tachycardia induced by catecholamines; catecholamine-induced polymorphic ventricular tachycardia
Parent terms: is a monogenic disease; is a heart conduction disease; is a Ventricular Tachycardia
Child terms with annotated genes: catecholaminergic polymorphic ventricular tachycardia 1 (1); catecholaminergic polymorphic ventricular tachycardia 2 (1); catecholaminergic polymorphic ventricular tachycardia 3 (1); catecholaminergic polymorphic ventricular tachycardia 4 (1); long QT syndrome 16 (1)
Evidence codes: IEA electronic annotation

Associated genes (1):
- fkb-2 (peptidylprolyl isomerase): implicated via orthology, IEA based on Fkbp1b (Mmu)

Further genes annotated to more specific terms (4):
- art-1 (putative very-long-chain enoyl-CoA reductase art-1)
- cmd-1 (Calmodulin;EF-hand domain-containing protein)
- csq-1 (Calsequestrin)
- unc-68 (Ryanodine receptor)
